Curated Gene Ontology annotations of one organism (part 4 of 4)
Evidence codes: EXP inferred from experiment; IC inferred by curator; IDA direct assay; IGI genetic interaction; IMP mutant phenotype; IPI physical interaction; ISS sequence or structural similarity; TAS traceable author statement

positive regulation of DNA-templated transcription (biological process, GO:0045893)
- ZP3: involved in, ISS
- Lhx1: involved in, ISS
- Q3Y524: involved in, ISS
- ESR1: involved in, ISS
- TCF3: involved in, ISS
- NEUROD1: involved in, ISS
- BMAL1: involved in, ISS

positive regulation of ERAD pathway (biological process, GO:1904294)
- A5X380: involved in, IMP (has input PR:000001044) PMID:18555783

positive regulation of ERK1 and ERK2 cascade (biological process, GO:0070374)
- FSHR: involved in, ISS
- CD36: involved in, ISS
- FGF1: involved in, ISS

positive regulation of MAPK cascade (biological process, GO:0043410)
- ADRB2: involved in, ISS
- ADRA1B: involved in, ISS

positive regulation of NAD(P)H oxidase activity (biological process, GO:0033864)
- PARK7: involved in, ISS

positive regulation of NLRP3 inflammasome complex assembly (biological process, GO:1900227)
- CD36: involved in, ISS

positive regulation of SMAD protein signal transduction (biological process, GO:0060391)
- Q9ERB7: involved in, ISS

positive regulation of T cell proliferation (biological process, GO:0042102)
- ZP3: involved in, ISS

positive regulation of TORC1 signaling (biological process, GO:1904263)
- ATP6V1A: involved in, ISS

positive regulation of acrosomal vesicle exocytosis (biological process, GO:2000368)
- ZP3: involved in, ISS

positive regulation of acrosome reaction (biological process, GO:2000344)
- ZP3: involved in, ISS

positive regulation of acute inflammatory response to antigenic stimulus (biological process, GO:0002866)
- PARK7: involved in, ISS

positive regulation of adenylate cyclase activity (biological process, GO:0045762)
- CACNA1D: involved in, ISS

positive regulation of amyloid-beta formation (biological process, GO:1902004)
- CASP3: involved in, ISS

positive regulation of angiogenesis (biological process, GO:0045766)
- VEGFA: involved in, ISS
- FGF1: involved in, ISS

positive regulation of anterior head development (biological process, GO:2000744)
- Lhx1: involved in, ISS

positive regulation of antral ovarian follicle growth (biological process, GO:2000388)
- ZP3: involved in, ISS

positive regulation of apoptotic process (biological process, GO:0043065)
- CLU: involved in, ISS
- NEUROD1: involved in, ISS

positive regulation of autophagosome maturation (biological process, GO:1901098)
- ADRB2: involved in, ISS

positive regulation of autophagy (biological process, GO:0010508)
- IFNG: involved in, ISS

positive regulation of axon extension (biological process, GO:0045773)
- VIM: involved in, ISS

positive regulation of bone mineralization (biological process, GO:0030501)
- ALOX5: involved in, ISS

positive regulation of branching involved in ureteric bud morphogenesis (biological process, GO:0090190)
- Lhx1: involved in, ISS

positive regulation of cAMP/PKA signal transduction (biological process, GO:0141163)
- C9DFG2: involved in, ISS

positive regulation of calcium ion transport (biological process, GO:0051928)
- FFAR1: involved in, ISS

positive regulation of canonical NF-kappaB signal transduction (biological process, GO:0043123)
- GAPDH: involved in, ISS
- C9DFG2: involved in, ISS

positive regulation of canonical Wnt signaling pathway (biological process, GO:0090263)
- BMAL1: involved in, ISS

positive regulation of cardiac muscle cell apoptotic process (biological process, GO:0010666)
- ADRB2: involved in, ISS

positive regulation of cardiac muscle cell contraction (biological process, GO:0106134)
- ADRB2: involved in, ISS

positive regulation of cardioblast differentiation (biological process, GO:0051891)
- Q9ERB7: involved in, ISS

positive regulation of cell adhesion mediated by integrin (biological process, GO:0033630)
- Q9ERB7: involved in, ISS

positive regulation of cell cycle (biological process, GO:0045787)
- TCF3: involved in, ISS

positive regulation of cell differentiation (biological process, GO:0045597)
- ISL1: involved in, ISS
- NEUROD1: involved in, ISS

positive regulation of cell division (biological process, GO:0051781)
- FGF1: involved in, ISS

positive regulation of cell growth (biological process, GO:0030307)
- ERBB2: involved in, ISS

positive regulation of cell migration (biological process, GO:0030335)
- PLET1: involved in, ISS
- HSPA5: involved in, ISS
- FGF1: involved in, ISS

positive regulation of cell population proliferation (biological process, GO:0008284)
- Q9ERB7: involved in, ISS
- FGF1: involved in, ISS

positive regulation of cholesterol biosynthetic process (biological process, GO:0045542)
- FGF1: involved in, ISS

positive regulation of cholesterol efflux (biological process, GO:0010875)
- APOAI: involved in, ISS
- C9DFG2: involved in, ISS (occurs in macrophage)

positive regulation of circadian rhythm (biological process, GO:0042753)
- BMAL1: involved in, ISS

positive regulation of cytosolic calcium ion concentration (biological process, GO:0007204)
- ESR1: involved in, ISS
- CD36: involved in, ISS
- FFAR1: involved in, ISS

positive regulation of double-strand break repair (biological process, GO:2000781)
- Wrap53: involved in, ISS

positive regulation of double-strand break repair via homologous recombination (biological process, GO:1905168)
- Wrap53: involved in, ISS

positive regulation of double-strand break repair via nonhomologous end joining (biological process, GO:2001034)
- Wrap53: involved in, ISS

positive regulation of embryonic development (biological process, GO:0040019)
- Lhx1: involved in, ISS

positive regulation of endothelial cell migration (biological process, GO:0010595)
- VEGFA: involved in, ISS
- FGF1: involved in, ISS

positive regulation of endothelial cell proliferation (biological process, GO:0001938)
- VEGFA: involved in, ISS

positive regulation of epithelial cell migration (biological process, GO:0010634)
- Q9ERB7: involved in, ISS
- VIM: involved in, ISS

positive regulation of epithelial to mesenchymal transition (biological process, GO:0010718)
- Q9ERB7: involved in, ISS

positive regulation of erythrocyte differentiation (biological process, GO:0045648)
- inhba: involved in, ISS

positive regulation of extrinsic apoptotic signaling pathway in absence of ligand (biological process, GO:2001241)
- inhba: involved in, ISS

positive regulation of fatty acid metabolic process (biological process, GO:0045923)
- C9DFG2: involved in, ISS

positive regulation of focal adhesion assembly (biological process, GO:0051894)
- VEGFA: involved in, ISS

positive regulation of follicle-stimulating hormone secretion (biological process, GO:0046881)
- inhbb: involved in, ISS

positive regulation of gastrulation (biological process, GO:2000543)
- Lhx1: involved in, ISS

positive regulation of gene expression via chromosomal CpG island demethylation (biological process, GO:0044029)
- APOBEC1: involved in, ISS

positive regulation of glycogen (starch) synthase activity (biological process, GO:2000467)
- C9DFG2: involved in, ISS

positive regulation of heart contraction (biological process, GO:0045823)
- Q9ERB7: involved in, ISS

positive regulation of hippo signaling (biological process, GO:0035332)
- Aars1: involved in, ISS

positive regulation of humoral immune response (biological process, GO:0002922)
- ZP3: involved in, ISS

positive regulation of immunoglobulin production (biological process, GO:0002639)
- PHB1: involved in, ISS

positive regulation of inflammatory response (biological process, GO:0050729)
- ZP3: involved in, ISS

positive regulation of insulin secretion (biological process, GO:0032024)
- PDX1 (Pancreas/duodenum homeobox protein 1): involved in, ISS
- FFAR1: involved in, ISS

positive regulation of integrin biosynthetic process (biological process, GO:0045726)
- Q9ERB7: acts upstream of, ISS

positive regulation of interleukin-1 beta production (biological process, GO:0032731)
- CD36: involved in, ISS

positive regulation of interleukin-1 production (biological process, GO:0032732)
- TMED10: involved in, ISS

positive regulation of interleukin-17 production (biological process, GO:0032740)
- PHB1: involved in, ISS

positive regulation of interleukin-4 production (biological process, GO:0032753)
- ZP3: involved in, ISS

positive regulation of interleukin-8 production (biological process, GO:0032757)
- C9DFG2: involved in, ISS

positive regulation of intermediate filament depolymerization (biological process, GO:0030844)
- NES: involved in, ISS

positive regulation of intracellular protein transport (biological process, GO:0090316)
- OAZ1: involved in, ISS

positive regulation of intracellular signal transduction (biological process, GO:1902533)
- FGF1: involved in, ISS

positive regulation of intraciliary retrograde transport (biological process, GO:1905801)
- GRK2: involved in, ISS

positive regulation of intrinsic apoptotic signaling pathway (biological process, GO:2001244)
- TP53: involved in, ISS

positive regulation of leukocyte adhesion to arterial endothelial cell (biological process, GO:1904999)
- ALOX5: involved in, ISS

positive regulation of leukocyte migration (biological process, GO:0002687)
- ZP3: involved in, ISS

positive regulation of lipophagy (biological process, GO:1904504)
- ADRB2: involved in, ISS

positive regulation of macroautophagy (biological process, GO:0016239)
- IL4 (Interleukin-4): involved in, ISS

positive regulation of mitotic cell cycle (biological process, GO:0045931)
- HCFC1: involved in, IMP PMID:9087427

positive regulation of monocyte chemotactic protein-1 production (biological process, GO:0071639)
- C9DFG2: involved in, ISS

positive regulation of myeloid cell apoptotic process (biological process, GO:0033034)
- C9DFG2: involved in, ISS

positive regulation of nephron tubule epithelial cell differentiation (biological process, GO:2000768)
- Lhx1: involved in, ISS

positive regulation of neural precursor cell proliferation (biological process, GO:2000179)
- NES: involved in, ISS

positive regulation of neuron apoptotic process (biological process, GO:0043525)
- Q9ERB7: involved in, ISS

positive regulation of neuron differentiation (biological process, GO:0045666)
- TCF12: involved in, ISS
- TCF3: involved in, ISS
- NEUROD1: involved in, ISS
- ZEB1: involved in, ISS

positive regulation of nitric oxide biosynthetic process (biological process, GO:0045429)
- ESR1: involved in, ISS

positive regulation of nitric-oxide synthase activity (biological process, GO:0051000)
- ESR1: involved in, ISS

positive regulation of non-canonical NF-kappaB signal transduction (biological process, GO:1901224)
- PHB1: involved in, ISS

positive regulation of nucleotide-binding oligomerization domain containing 2 signaling pathway (biological process, GO:0070434)
- NAGK: involved in, ISS

positive regulation of ovarian follicle development (biological process, GO:2000386)
- ZP3: involved in, ISS

positive regulation of ovulation (biological process, GO:0060279)
- inhbb: involved in, ISS

positive regulation of oxidative phosphorylation uncoupler activity (biological process, GO:2000277)
- PARK7: involved in, ISS

positive regulation of phagocytosis (biological process, GO:0050766)
- APOAI: involved in, ISS

positive regulation of phosphatidylinositol 3-kinase/protein kinase B signal transduction (biological process, GO:0051897)
- Q9ERB7: involved in, ISS
- FSHR: involved in, ISS
- PHB1: involved in, ISS

positive regulation of phospholipid efflux (biological process, GO:1902995)
- APOAI: involved in, ISS

positive regulation of plasma membrane repair (biological process, GO:1905686)
- CASP7: acts upstream of, ISS

positive regulation of protein acetylation (biological process, GO:1901985)
- BMAL1: involved in, ISS

positive regulation of protein catabolic process (biological process, GO:0045732)
- OAZ1: involved in, ISS

positive regulation of protein localization (biological process, GO:1903829)
- VIM: involved in, ISS

positive regulation of protein phosphorylation (biological process, GO:0001934)
- VEGFA: involved in, ISS

positive regulation of protein secretion (biological process, GO:0050714)
- Q9ERB7: involved in, ISS
- TMED10: involved in, ISS

positive regulation of protein sumoylation (biological process, GO:0033235)
- UBE2I: involved in, ISS

positive regulation of protein targeting to membrane (biological process, GO:0090314)
- ERBB2: involved in, ISS

positive regulation of receptor-mediated endocytosis (biological process, GO:0048260)
- CLU: involved in, ISS

positive regulation of renal albumin absorption (biological process, GO:2000534)
- C9DFG2: involved in, ISS

positive regulation of retrograde protein transport, ER to cytosol (biological process, GO:1904154)
- A5X380: involved in, ISS (part of positive regulation of ERAD pathway) PMID:18555783

positive regulation of signal transduction (biological process, GO:0009967)
- C9DFG2: involved in, ISS

positive regulation of skeletal muscle cell differentiation (biological process, GO:2001016)
- BMAL1: involved in, ISS

positive regulation of smooth muscle cell proliferation (biological process, GO:0048661)
- PHB1: involved in, ISS

positive regulation of smoothened signaling pathway (biological process, GO:0045880)
- GRK2: involved in, ISS

positive regulation of sprouting angiogenesis (biological process, GO:1903672)
- FGF1: involved in, ISS

positive regulation of stem cell differentiation (biological process, GO:2000738)
- TCF15: involved in, ISS

positive regulation of steroid biosynthetic process (biological process, GO:0010893)
- CGA: involved in, ISS

positive regulation of stress-activated MAPK cascade (biological process, GO:0032874)
- Q9ERB7: involved in, ISS

positive regulation of timing of catagen (biological process, GO:0051795)
- Q9ERB7: involved in, ISS

positive regulation of transcription by RNA polymerase I (biological process, GO:0045943)
- ERBB2: involved in, ISS

positive regulation of transcription by RNA polymerase II (biological process, GO:0045944)
- CDX2: involved in, ISS
- TAF1: involved in, IMP PMID:9660973
- NKX6-1: involved in, IMP PMID:21108535
- MAZ: acts upstream of or within, IDA PMID:1454839
- inhba: involved in, ISS
- TCF15: involved in, ISS
- NFIB: involved in, ISS
- ISL1: involved in, ISS
- TP53: involved in, ISS
- TCF3: involved in, IDA PMID:11171123; involved in, ISS
- NEUROD1: involved in, ISS
- FGF1: involved in, ISS

positive regulation of transforming growth factor beta receptor signaling pathway (biological process, GO:0030511)
- p15INK4b: involved in, ISS

positive regulation of translation (biological process, GO:0045727)
- ERBB2: involved in, ISS

positive regulation of type B pancreatic cell development (biological process, GO:2000078)
- NKX6-1: involved in, IMP PMID:21108535

positive regulation of type I interferon production (biological process, GO:0032481)
- GAPDH: involved in, ISS

positive regulation of type II interferon production (biological process, GO:0032729)
- ZP3: involved in, ISS

positive regulation of type IV hypersensitivity (biological process, GO:0001809)
- ZP3: involved in, ISS

positive regulation of ubiquitin-dependent protein catabolic process (biological process, GO:2000060)
- A5X380: involved in, IMP (part of positive regulation of ERAD pathway) PMID:18555783

post-embryonic development (biological process, GO:0009791)
- Lhx1: involved in, ISS

post-translational protein targeting to membrane, translocation (biological process, GO:0031204)
- HSPA5: involved in, ISS

primitive streak formation (biological process, GO:0090009)
- Lhx1: involved in, ISS

principal sensory nucleus of trigeminal nerve development (biological process, GO:0021740)
- NFIB: involved in, ISS

progesterone metabolic process (biological process, GO:0042448)
- CYP17A1: involved in, ISS

progesterone secretion (biological process, GO:0042701)
- inhba: involved in, ISS

prostaglandin metabolic process (biological process, GO:0006693)
- GSTP1: involved in, ISS

proteasome-mediated ubiquitin-dependent protein catabolic process (biological process, GO:0043161)
- BMAL1: involved in, ISS

protein N-linked glycosylation (biological process, GO:0006487)
- ENTPD5: acts upstream of positive effect, ISS

protein autophosphorylation (biological process, GO:0046777)
- CAD: acts upstream of or within, IDA PMID:11986331

protein homotetramerization (biological process, GO:0051289)
- SYCP1: involved in, ISS

protein localization to Cajal body (biological process, GO:1904867)
- Wrap53: involved in, ISS

protein localization to ERGIC (biological process, GO:0106272)
- TMED10: involved in, ISS

protein localization to cell leading edge (biological process, GO:1902463)
- RAB13: involved in, ISS

protein localization to cilium (biological process, GO:0061512)
- ROPN1: involved in, ISS

protein localization to plasma membrane (biological process, GO:0072659)
- RAB13: involved in, ISS

protein oxidation (biological process, GO:0018158)
- APOAI: involved in, ISS

protein phosphorylation (biological process, GO:0006468)
- CDK2: involved in, ISS

protein secretion (biological process, GO:0009306)
- Sel1l: involved in, ISS
- MTTP: involved in, ISS

protein stabilization (biological process, GO:0050821)
- PARK7: involved in, ISS
- APOAI: involved in, ISS
- HCFC1: involved in, ISS
- CLU: involved in, ISS
- GAPDH: involved in, ISS

protein sumoylation (biological process, GO:0016925)
- UBE2I: involved in, ISS

protein ubiquitination (biological process, GO:0016567)
- MDM2: involved in, ISS

proteolysis (biological process, GO:0006508)
- CASP3: involved in, ISS

proton motive force-driven ATP synthesis (biological process, GO:0015986)
- ATP5F1B: involved in, ISS

proton transmembrane transport (biological process, GO:1902600)
- UCP1: involved in, ISS

pyruvate decarboxylation to acetyl-CoA (biological process, GO:0006086)
- PDHB: involved in, ISS
- DLAT: involved in, ISS
- DLD: involved in, ISS

pyruvate transmembrane transport (biological process, GO:1901475)
- SLC16A7: involved in, IDA PMID:7829520; involved in, ISS

receptor internalization (biological process, GO:0031623)
- CD36: involved in, ISS

receptor-mediated endocytosis (biological process, GO:0006898)
- ADRB2: involved in, ISS

regulation of DNA replication (biological process, GO:0006275)
- CCNA2: involved in, ISS

regulation of DNA-templated transcription (biological process, GO:0006355)
- BMAL1: involved in, ISS

regulation of ERK1 and ERK2 cascade (biological process, GO:0070372)
- ERBB2: involved in, ISS

regulation of G0 to G1 transition (biological process, GO:0070316)
- p15INK4b: involved in, ISS

regulation of G1/S transition of mitotic cell cycle (biological process, GO:2000045)
- TCF3: involved in, ISS

regulation of amyloid-beta formation (biological process, GO:1902003)
- TMED10: involved in, ISS

regulation of blood pressure (biological process, GO:0008217)
- Ace: involved in, ISS

regulation of cell cycle (biological process, GO:0051726)
- BMAL1: involved in, ISS

regulation of cell population proliferation (biological process, GO:0042127)
- Q9ERB7: involved in, ISS
- CLU: involved in, ISS

regulation of cellular response to oxidative stress (biological process, GO:1900407)
- ALOX5: involved in, ISS

regulation of cellular senescence (biological process, GO:2000772)
- BMAL1: involved in, ISS

regulation of cytokine production involved in inflammatory response (biological process, GO:1900015)
- ALOX5: involved in, ISS

regulation of endothelial tube morphogenesis (biological process, GO:1901509)
- FGF1: involved in, ISS

regulation of erythrocyte differentiation (biological process, GO:0045646)
- HSPA9: involved in, ISS

regulation of fat cell differentiation (biological process, GO:0045598)
- ALOX5: involved in, ISS

regulation of follicle-stimulating hormone secretion (biological process, GO:0046880)
- inhba: involved in, ISS

regulation of gene expression (biological process, GO:0010468)
- Lhx1: involved in, ISS

regulation of glucose metabolic process (biological process, GO:0010906)
- C9DFG2: involved in, ISS

regulation of hair cycle (biological process, GO:0042634)
- BMAL1: involved in, ISS

regulation of immune response (biological process, GO:0050776)
- FGL1: involved in, ISS

regulation of inflammatory response (biological process, GO:0050727)
- PARK7: involved in, ISS
- ALOX5: involved in, ISS

regulation of inflammatory response to wounding (biological process, GO:0106014)
- ALOX5: involved in, ISS

regulation of insulin secretion (biological process, GO:0050796)
- ALOX5: involved in, ISS
- GCG: involved in, ISS
- BMAL1: involved in, ISS

regulation of interleukin-8 production (biological process, GO:0032677)
- CRP (C-reactive protein): involved in, ISS

regulation of intestinal epithelial structure maintenance (biological process, GO:0060730)
- NEUROD1: involved in, ISS

regulation of lamellipodium morphogenesis (biological process, GO:2000392)
- CD44: involved in, ISS

regulation of microtubule-based process (biological process, GO:0032886)
- ERBB2: involved in, ISS

regulation of neurogenesis (biological process, GO:0050767)
- BMAL1: involved in, ISS

regulation of neuron apoptotic process (biological process, GO:0043523)
- PARK7: involved in, ISS

regulation of protein stability (biological process, GO:0031647)
- CASP3: involved in, ISS

regulation of reactive oxygen species biosynthetic process (biological process, GO:1903426)
- ALOX5: involved in, ISS
- UCP1: involved in, ISS

regulation of signaling receptor activity (biological process, GO:0010469)
- CGA: involved in, ISS

regulation of somitogenesis (biological process, GO:0014807)
- CDX2: involved in, ISS

regulation of synaptic plasticity (biological process, GO:0048167)
- Ace: involved in, ISS

regulation of transcription by RNA polymerase II (biological process, GO:0006357)
- inhba: involved in, ISS

regulation of transforming growth factor beta2 production (biological process, GO:0032909)
- Q9ERB7: involved in, ISS

regulation of translational termination (biological process, GO:0006449)
- ETF1: involved in, ISS

regulation of type B pancreatic cell development (biological process, GO:2000074)
- BMAL1: involved in, ISS

renal vesicle morphogenesis (biological process, GO:0072077)
- Lhx1: involved in, ISS

response to activity (biological process, GO:0014823)
- GCG: involved in, ISS

response to fatty acid (biological process, GO:0070542)
- CD36: involved in, ISS
- FFAR1: involved in, ISS

response to glucose (biological process, GO:0009749)
- LPL: involved in, ISS
- C9DFG2: involved in, ISS

response to gonadotropin-releasing hormone (biological process, GO:0097210)
- TCF12: involved in, ISS

response to ionizing radiation (biological process, GO:0010212)
- Babam2: involved in, ISS

response to linoleic acid (biological process, GO:0070543)
- CD36: involved in, ISS

response to lipid (biological process, GO:0033993)
- CD36: involved in, ISS

response to muramyl dipeptide (biological process, GO:0032495)
- NAGK: involved in, ISS

response to nutrient levels (biological process, GO:0031667)
- UCP1: involved in, ISS

response to oxidative stress (biological process, GO:0006979)
- PARK7: involved in, ISS

response to progesterone (biological process, GO:0032570)
- Q9ERB7: involved in, ISS

response to redox state (biological process, GO:0051775)
- BMAL1: involved in, ISS

response to temperature stimulus (biological process, GO:0009266)
- UCP1: involved in, ISS

response to tumor necrosis factor (biological process, GO:0034612)
- C9DFG2: involved in, ISS

response to wounding (biological process, GO:0009611)
- inhbb: involved in, ISS
- Q9ERB7: involved in, ISS

retina layer formation (biological process, GO:0010842)
- Lhx1: involved in, ISS

retinoid metabolic process (biological process, GO:0001523)
- ALDH1A1: involved in, ISS

retinol metabolic process (biological process, GO:0042572)
- CYP1A2: involved in, ISS
- CYP1A1: involved in, ISS

retrograde vesicle-mediated transport, Golgi to endoplasmic reticulum (biological process, GO:0006890)
- TMED10: involved in, ISS

ribosomal small subunit biogenesis (biological process, GO:0042274)
- RPS4X: involved in, ISS

roof of mouth development (biological process, GO:0060021)
- inhba: involved in, ISS

salivary gland morphogenesis (biological process, GO:0007435)
- Q9ERB7: involved in, ISS

scaRNA localization to Cajal body (biological process, GO:0090666)
- Wrap53: involved in, ISS

secondary palate development (biological process, GO:0062009)
- Q3Y524: involved in, ISS

sensory perception of taste (biological process, GO:0050909)
- CD36: involved in, ISS

signal transduction (biological process, GO:0007165)
- Q9ERB7: involved in, ISS
- Q3Y524: involved in, ISS

signaling (biological process, GO:0023052)
- Q9ERB7: involved in, ISS

sperm capacitation (biological process, GO:0048240)
- ROPN1: involved in, ISS

spermatogenesis (biological process, GO:0007283)
- HSPA2: involved in, ISS
- BMAL1: involved in, ISS

spinal cord association neuron differentiation (biological process, GO:0021527)
- Lhx1: involved in, ISS

spindle assembly (biological process, GO:0051225)
- RCC1: involved in, ISS

stem cell population maintenance (biological process, GO:0019827)
- TCF15: involved in, ISS

steroid biosynthetic process (biological process, GO:0006694)
- HSD3B2: involved in, ISS

steroid metabolic process (biological process, GO:0008202)
- CYP17A1: involved in, ISS

substance P catabolic process (biological process, GO:0010814)
- Ace: involved in, ISS

succinyl-CoA metabolic process (biological process, GO:0006104)
- OGDH: involved in, ISS
- DLST: involved in, ISS

synapse pruning (biological process, GO:0098883)
- CASP3: involved in, ISS

tRNA modification (biological process, GO:0006400)
- Aars1: involved in, ISS

telomere formation via telomerase (biological process, GO:0032203)
- Wrap53: involved in, ISS

telomere maintenance via telomerase (biological process, GO:0007004)
- Wrap53: involved in, ISS

tetrahydrofolate metabolic process (biological process, GO:0046653)
- DHFR: involved in, ISS

trans-Golgi network to recycling endosome transport (biological process, GO:0044795)
- RAB13: involved in, ISS

transcription by RNA polymerase II (biological process, GO:0006366)
- Lhx1: involved in, ISS
- TBP: involved in, ISS

transcription by RNA polymerase III (biological process, GO:0006383)
- TBP: involved in, ISS

transcription initiation at RNA polymerase II promoter (biological process, GO:0006367)
- TAF1: involved in, IGI with UniProtKB:P21675 PMID:25412659

transforming growth factor beta receptor signaling pathway (biological process, GO:0007179)
- Q9ERB7: involved in, ISS
- p15INK4b: involved in, ISS

transmembrane transport (biological process, GO:0055085)
- Abcc8: involved in, IGI with UniProtKB:A0A1S4NYG1, UniProtKB:P70673 (has input rubidium(1+)) PMID:28842488
- A0A1S4NYG1: involved in, IGI with UniProtKB:A0A1U7R319, UniProtKB:P70673 (has input rubidium(1+)) PMID:28842488

tricarboxylic acid cycle (biological process, GO:0006099)
- DLAT: involved in, ISS
- DLST: involved in, ISS

triglyceride metabolic process (biological process, GO:0006641)
- Sel1l: involved in, ISS

triglyceride transport (biological process, GO:0034197)
- CETP: involved in, ISS
- CD36: involved in, ISS
- MTTP: involved in, ISS

tube formation (biological process, GO:0035148)
- VEGFA: involved in, ISS

type B pancreatic cell maturation (biological process, GO:0072560)
- NKX6-1: involved in, IMP PMID:21108535

type B pancreatic cell proliferation (biological process, GO:0044342)
- NKX6-1: involved in, ISS

type I pneumocyte differentiation (biological process, GO:0060509)
- NFIB: involved in, ISS

type II pneumocyte differentiation (biological process, GO:0060510)
- NFIB: involved in, ISS

unsaturated fatty acid biosynthetic process (biological process, GO:0006636)
- SCD: involved in, ISS

ureteric bud development (biological process, GO:0001657)
- Lhx1: involved in, ISS

urogenital system development (biological process, GO:0001655)
- Lhx1: involved in, ISS

uterine epithelium development (biological process, GO:0035847)
- Lhx1: involved in, ISS

uterus development (biological process, GO:0060065)
- Lhx1: involved in, ISS

vagina development (biological process, GO:0060068)
- Lhx1: involved in, ISS

very-low-density lipoprotein particle remodeling (biological process, GO:0034372)
- CETP: involved in, ISS

wound healing, spreading of cells (biological process, GO:0044319)
- CD44: involved in, ISS

wound healing, spreading of epidermal cells (biological process, GO:0035313)
- PLET1: involved in, ISS

xenobiotic metabolic process (biological process, GO:0006805)
- GSTP1: involved in, ISS

xylulose metabolic process (biological process, GO:0005997)
- DCXR: involved in, IDA PMID:11882650

Organism: Mesocricetus auratus
